# cell body fiber

Organism: Homo sapiens
Source: Gene Ontology annotations
Aspect: cellular component
Evidence codes: IEA electronic annotation; ISS sequence or structural similarity; TAS traceable author statement

A neuron projection that is found in unipolar neurons and corresponds to the region between the cell body and the point at which the single projection branches.

Genes annotated directly (2):
- SACS (sacsin molecular chaperone): located in, TAS PMID:19208651
- SPTBN4 (spectrin beta, non-erythrocytic 4): located in, ISS; IEA

Genes annotated directly: located in, IEA (5):
- ASS1 (argininosuccinate synthase 1)
- HTR2A (5-hydroxytryptamine receptor 2A)
- PENK (proenkephalin)
- SRD5A1 (steroid 5 alpha-reductase 1)
- SRD5A2 (steroid 5 alpha-reductase 2)

Identifier: GO:0070852
Synonyms: cell body fibre
Parent terms: is a neuron projection
